# Irf1

Organism: Mus musculus
Source: miEAA, miRTarBase mature

microRNAs (5):
mmu-miR-128-3p, mmu-miR-130a-3p, mmu-miR-130b-3p, mmu-miR-301a-3p, mmu-miR-5135
